# Breast_van

Organism: Homo sapiens
Source: GeneSigDB
Tissue: Breast
Study organism: Human
Platform: affy_U133A
Source paper: PMID 18684329, TableS131

Reanalysis of the van t'Veer dataset. Good v Poor Prognosis. Signature from an additional file 13 Centroids for the 127 gene classifier that was extracted from the six pooled datasets  including detailed info for the selected reporters

Genes (128):
ABCA8 AC026271.3 ACKR1 ADGRG1 ALDH1A1 ASPM BTD BTG2 BUB1 BUB1B BYSL C7 CCL15 CCNA2 CCNB1 CCNB2 CCT5 CD302 CDC20 CDC45 CDCA3 CDK1 CDKN3 CENPA CENPU
CEP55 CFAP20 CFAP69 CIAPIN1 CIRBP CKS2 CLEC3B CMC2 COQ9 CREBL2 CX3CR1 CXCL12 CYBRD1 DDX39A DIRAS3 DIXDC1 DLGAP5 DLX2 DTL EIF4EBP1 ELOVL5 EMC8 EPHX2 ERBB4 ERO1A
EVL FXYD1 GAPDH GARS1 GLRX2 GOLT1B H2AZ1 HJURP HLF HMMR HNRNPAB IGF1 IGFBP6 JPT1 KIF13B KIF14 KIF20A KIF23 KIF2C KIF4A KIFC1 KPNA2 LRIG1 LRP2 MAB21L1
MAD2L1 MCM6 MELK MKI67 MSH6 MYBL2 NEK2 NTRK2 NUSAP1 PCLAF PGK1 PLSCR4 PNMA2 PPARG PRC1 PSMD14 PTGER3 PTTG1 RAB5IF RACGAP1 RAI2 RALA RRM2 RTN1 SEMA3G
SETBP1 SHCBP1 SHMT2 SIK3 SLC25A12 SLC7A5 SPAG5 SQLE STARD13 STAT5A STAT5B SYNE1 TACC3 THYN1 TIMP4 TMT1A TNFSF12 TNS2 TPX2 TREM1 TRIP13 TROAP TTK TUBB4A UBE2C
VILL Vliet08_127genes_GoodvPoorPrognosis ZWINT
